DNA N-glycosylase activity
Escherichia coli K-12, Gene Ontology annotations

Catalysis of the removal of damaged bases by cleaving the N-C1' glycosidic bond between the target damaged DNA base and the deoxyribose sugar. The reaction releases a free base and leaves an apurinic/apyrimidinic (AP) site.

Identifier: GO:0019104
Synonyms: DNA glycosylase activity
Parent terms: is a hydrolase activity, hydrolyzing N-glycosyl compounds; is a catalytic activity, acting on DNA
Child terms with annotated genes: mismatch base pair DNA N-glycosylase activity (2); oxidized base lesion DNA N-glycosylase activity (4); alkylbase DNA N-glycosylase activity (2); deaminated base DNA N-glycosylase activity (4)
Aspect: molecular function
Evidence codes: EXP inferred from experiment; IBA biological aspect of ancestor; IDA direct assay; IEA electronic annotation

Genes annotated directly (5):
- mutY (adenine DNA glycosylase): enables, IEA
- nth (endonuclease III): enables, IBA; IEA
- ycaQ (interstrand DNA crosslink repair glycosylase): enables, IDA PMID:32409837; IBA
- nei (endonuclease VIII): enables, IEA
- mutM (DNA-formamidopyrimidine glycosylase): enables, IDA PMID:10862773; EXP PMID:1649454; IDA PMID:2664776; IDA PMID:8473347; 1 more

Further genes annotated to more specific terms (5):
- alkA (DNA-3-methyladenine glycosylase 2)
- mug (stationary phase mismatch/uracil DNA glycosylase)
- ung (uracil-DNA glycosylase)
- tag (3-methyl-adenine DNA glycosylase I, constitutive)
- lhr (ATP-dependent helicase Lhr)
